Organism: Homo sapiens
Source: Harmonizome dataset COMPARTMENTS Text-mining Protein Localization Evidence Scores
Set type: cellular component
Association: protein-cellular component associations from automated text-mining of biomedical literature
Measurement: association by text-mining

Genes (30):
PDXK AMPH FAT3 LSP1 LIN9 ARFIP2 NMUR2 SH3GL1 EML1 TLK2 TRIP10 MAP2K1 FES SGK1 SEPTIN5 FMN1 H4C15 H4C2 H4C3 H4C14 H4C6 H4C5 H4C4 H4C12 H4C11
H4C9 H4C8 H4C1 H4C13 H4C16

Gene set: eisosome
A cell part that is composed of the eisosome membrane or MCC domain, a furrow-like plasma membrane sub-domain and associated integral transmembrane proteins, and the proteins (eisosome filaments) that form a scaffolding lattice on the cytoplasmic face. Eisosomes broadly affect overall plasma membrane organization. (Gene Ontology, GO_0032126)
